# PMC6232835-Table 1.XLSX-Hypo 16 Down-Unnamed 1

Organism: Homo sapiens
Source: Enrichr library Rummagene signatures
Set type: gene sets mined from supplementary tables of open-access papers
Resource: https://rummagene.com/

Labelled down (420):
EBP, CIP2A, DUT, TYMS, TST, ZWINT, RRS1, MTFR2, GFM1, PRIM2, ANTKMT, AAGAB, SPAG1, NDUFAF2, LMNA, SLAMF7, CCT6A, HSP90AB3P, MTHFD2L, CEP41, ACTR2, HSP90AA1, CDKN3, TUBB2A, LST1,
CSTF2, KLF11, IFNG, CCND2, HAUS7, SLC1A5, CDCA5, DTL, SEC22C, CDC20, ZCCHC10, CENPN, PTPN9, KIR2DL5A, SLC16A6, PRDX1, CCNB2, DHCR7, ZNF367, HBEGF, PTGDS, MAT2A, LAPTM4B, CLSPN, MND1,
POLR3K, DENND1B, RFC2, LIF, NUP93, SDC4, KIR2DS2, MED27, CTPS1, PEPD, ALS2, FKBP5, RNASEH2A, LTB, IER3, MCM3, PPRC1, MIIP, STRIP2, H2AJ, CDK1, KIR2DL4, TSEN15, LTA, MKI67,
SQLE, LACTB2, TNFSF14, HIVEP3, MELK, ABCF2, TMEM97, OAS3, PFAS, TIMM23, APOL6, GRHL1, WDR12, PCLAF, ALYREF, RRP15, FASN, KIR3DL1, APOBEC3F, ATIC, NOP16, RBBP8, HSP90AA4P, BYSL, LDLR,
CD8A, INPP5F, VASP, KIR3DP1, GGH, NCOR2, MCM6, CGAS, TRMT6, ACTR3, TROAP, AP1B1, TIMELESS, RTN4IP1, RNF213, CDCA7, PIGW, SLC36A1, USP46, CHAC2, SCLT1, DHFR, HMGCR, GNGT2, CCR5,
EXOG, KIR2DP1, PSAT1, WEE1, ORAI2, LAIR2, CENPW, PLK4, BLM, SIGMAR1, RBM45, KIR2DS1, MTOR, GINS2, CDC25A, NKX3-1, GFUS, ABI3, PPIL1, AMER1, CENPM, ADPRH, TNF, DNAJC9, RANBP1,
SUV39H2, MVK, HNRNPAB, RPS27A, CCR1, TTL, ACOT7, CDT1, UBE2T, GPATCH4, ECT2, DPH3, NUP98, MAD2L1, URB2, AIMP2, NUDT1, TIGIT, FDX1, BOP1, TUBG1, CTU2, IFI30, GTF2H2, KIR2DS5,
RCBTB1, XCL1, MRPL52, IDH3A, SRM, B3GALNT1, TFDP1, FZD8, TUBB3, CYP1B1, NCR3, NDUFS6, HSD17B10, FADS1, MICAL2, DNAJA4, SYNJ2, DHFR2, RRM2, TESC, GEM, KIR2DL5B, ORMDL2, UBE2S, MID1IP1,
MRTO4, HSP90AB1, MCM5, DNAJC10, WDHD1, WDR4, RFC3, KIR3DL2, ABCD3, KNL1, PSPC1, CENPV, KIF23, PLEKHG2, PIGX, TNFSF11, CMPK2, ERBB2, UBLCP1, CENPH, CACNA2D4, KIR2DS3, LRP8, DCLRE1B, SLC25A33,
BICD1, TTK, PAQR3, PBK, MLC1, CEP55, CBX5, TFDP3, SNX8, LIG4, SLCO4A1, PMAIP1, PGP, CREM, HMGCS1, COL18A1, RAD51AP1, DSCC1, FABP5P3, NME1, CHUK, FAABTP, STIP1, RPP40, CDK6,
PIK3R3, CHEK1, E2F7, GPR25, MKKS, QPRT, CYP51A1, PRMT6, HES6, ACACA, DLG5, ZWILCH, EIF2B3, S100A11, TNFRSF18, FANCA, RCAN1, EBNA1BP2, METTL21A, KIR2DL2, PAK1IP1, TTF2, CDCA8, HACD3, LYRM4,
PPIF, EIF1, ELAC1, HELLS, SMPD2, KPNA2, UCP2, UTP20, SUSD1, CDC45, POLQ, TOP2A, EZR, APOBEC3D, MCM2, POLA2, RPL39L, CCT2, B3GNT5, POLE2, DGKB, ZNF593, APOBEC3G, TOMM40L, NUP160,
NDUFAF4, FABP5, SLC25A39, UTP15, SHCBP1, ODC1, BANF1, CXCR3, PCNA, LRWD1, RAD51, STMN1, KIR3DS1, AGTRAP, FH, TIMM23B, E2F1, RSAD2, KIR2DL3, ZNF518A, ORC6, CHST2, NET1, LAIR1, MTHFD1,
SLC27A2, SOCS1, CENPU, E2F2, DHCR24, UHRF1, DEPDC1, WDR77, LMNB2, ANKRD13C, KIR2DL1, TIPIN, MCM10, NAP1L5, CXCR1, ARSB, STIL, WARS1, VARS1, MACROH2A1, KIR2DS4, JCHAIN, BATF3, MAGI3, ICMT,
ACAT2, TRIP13, ASRGL1, PSMD14, NCAPH, NCAPG, CASZ1, SKA3, TIMM50, EXTL3, CXCL10, XCL2, RUVBL1, MRPL41, CD59, NDUFS8, DPP3, MRPL12, PAQR4, TPM4, KIR3DL3, PLEC, GINS3, BST2, ADAT1,
TUBGCP5, HAUS8, NQO1, APOBEC3B, EIF5A2, FEN1, TUBB4B, SPSB2, PPP4R3B, EEF1E1, HMMR, ACTN1, ZBTB24, ABCF2-H2BK1, EXO1, TAF9B, KCNA3, GTF2H2C, CHAF1A, PNO1, DPH3P1, HIGD1A, RFK, EXO5, BRCA1,
PON2, IMPACT, CCT5, AEN, PLXNA1, C1QBP, HSPH1, PSME2, SNAPC5, MCM4, GTF2H2C_2, IPO5, APOBEC3H, SNRPD1, COA7, ASF1B, GINS1, POLR2L, PSMD1, PLG

Study: PMC6232835
